Organism: Homo sapiens
Source: Enrichr library Rummagene signatures
Set type: gene sets mined from supplementary tables of open-access papers
Resource: https://rummagene.com/

Labelled up (211):
ADAMTS2, ADH4, AEBP1, AKR1C1, AKR1C2, AKR1C3, AKR1C4, ALOX5AP, ANLN, ANXA13, APOF, ASPM, ATAD2, AVPR1A, BCAM, BCL2A1, BIRC5, BUB1B, C1QTNF1, CCBE1, CCDC3, CCL2, CCN1, CCNB2, CD109,
CD52, CDC20, CDC25C, CDC45, CDCA5, CDK1, CDKN3, CDT1, CENPF, CFP, CKAP2L, CLDN15, CLDN3, CLEC1B, CLEC4G, CLGN, CNDP1, COA3, COCH, COL3A1, COLEC10, CRHBP, CSF3R, CXCL12, CXCL14,
CYP1A1, CYP1A2, CYP2B6, CYP2E1, DACH1, DCN, DHCR7, DLGAP5, DPEP2, DSG2, DTL, DTNA, ECM1, ENAH, EPHA2, ERICH5, ESPL1, ESR1, EVL, FABP4, FADS1, FADS2, FAM180A, FAM241B, FASN,
FCGR2A, FCGR2B, FCGR2C, FCMR, FCN1, FCN2, FDFT1, FDPS, FGR, FMN1, FOXA1, FOXM1, GBP5, GCGR, GDF2, GGT5, GREM2, GSTM1, GSTM5, H1-5, H2AC12, H2AC4, H2AC8, H3C13, H3C14,
H3C15, HAMP, HAND2, HBA1, HBA2, HBB, HBD, HGF, HGFAC, HJURP, HK3, HLA-DMA, HMOX1, ID1, IFNGR1, IGF2BP3, ILDR2, INMT, KIF14, KIF20A, KIF4A, KIF4B, KIFC1, KLHL23, KLRC4-KLRK1,
KLRK1, LILRA1, LILRA2, LILRA3, LILRA4, LILRA6, LILRB1, LILRB2, LILRB5, LRRC1, LRRC8E, LUM, MAL2, MARCO, MELK, MFAP4, MFSD2A, MKI67, MSI1, MT1X, MT2A, MYBL2, MYO1F, NCAPG, NEK2,
NKG7, NNMT, NQO1, NUF2, NUSAP1, OAT, OIT3, PARVG, PBK, PCLAF, PCSK9, PLCB2, PLEKHG6, PODN, POU2AF3, PRC1, PRDX1, PRKAA2, PRLR, PRR11, PTH1R, PTPRS, RAB3B, RACGAP1, RARRES1,
RNF157, RPS6KA2, RRM2, RSPO3, RTL5, SH3RF3, SLA, SLC12A8, SLC25A47, SPC24, SPOCK1, SQLE, SRPX, STAB2, TADA1, TBC1D10C, TDO2, TDRKH, THBS2, TIAM1, TK1, TLDC2, TMEM106C, TMEM45B, TMEM97,
TMEM98, TOP2A, TTC36, TTK, TUFT1, UBE2T, UGT2A3, VIL1, VIPR1, VSIG4, XRCC2

Set: PMC8843910-12072 2021 10278 MOESM5 ESM.xlsx-Table S1-Table S1 The Top 100 Up-Regulated And 100 Down-Regulated Genes P 0 05 In poly-CC Group
Study: PMC8843910
